Disease: spermatogenic failure 80
Species: Rattus norvegicus
Database: Rat Genome Database disease ontology annotations
Description: A spermatogenic failure characterized by multiple morphologic abnormalities of the sperm flagella, resulting in reduced or absent progressive sperm motility, that has material basis in homozygous mutation in the DRC1 gene on chromosome 2p23.3.
Identifier: DOID:0070579
Synonyms: SPGF80
Parent terms: is a autosomal recessive disease; is a spermatogenic failure
Evidence codes: ISO sequence orthology

Genes annotated directly (1):
- Drc1 (dynein regulatory complex subunit 1): ISO from OMIM; ISO from ClinVar PMID:23354437
